# thymus primordium (part 2 of 4)

Organism: Mus musculus
Source: Alliance of Genome Resources curated wild-type expression
Aspect: anatomical structure

Genes expressed here, continued:
- Ctsl: (TS22, RNA in situ) PMID:14681479
- Psmb9: (TS23, RNA in situ) PMID:21267068
- Drg1: (TS23, RNA in situ) PMID:21267068; (TS22, RNA in situ) PMID:14681479; 1 more
- Atad1: (TS23, RNA in situ) PMID:21267068
- Col18a1: (TS23, RNA in situ) PMID:21267068; (TS22, RNA in situ) PMID:14681479
- Dctpp1: (TS23, RNA in situ) PMID:21267068
- Parp8: (TS23, RNA in situ) PMID:21267068
- Arpp21: (TS23, RNA in situ) PMID:21267068
- Dusp7: (TS22, RNA in situ) PMID:14681479
- Ifitm1: (TS22, knock-in reporter) PMID:23115618; (TS23, RNA in situ) PMID:21267068; 1 more
- Pten: (TS23, RNA in situ) PMID:10381580
- Dclk2 (doublecortin-like kinase 2): (TS22, RNA in situ) PMID:14681479
- Trip13: (TS23, RNA in situ) PMID:21267068; (TS22, RNA in situ) PMID:14681479
- Gnao1 (guanine nucleotide binding protein, alpha O): (TS23, RNA in situ) PMID:21267068; (TS22, RNA in situ) PMID:14681479
- Wnt4: (TS22, RNA in situ) PMID:14681479; (TS23, RNA in situ) PMID:21267068
- H1f6: (TS23, RNA in situ) PMID:21267068
- Esyt1: (TS23, RNA in situ) PMID:21267068
- Ifi30: (TS23, RNA in situ) PMID:21267068
- Polb: (TS23, RNA in situ) PMID:21267068
- Sp4: (TS22, RNA in situ) PMID:8660867
- Sec11a: (TS22, RNA in situ) PMID:14681479
- Sema7a: (TS22, RNA in situ) PMID:14681479
- Lmo4: (TS23, RNA in situ) PMID:20932939
- Sord: (TS22, RNA in situ) PMID:14681479
- Haus1: (TS23, RNA in situ) PMID:21267068
- Zfand5: (TS22, RNA in situ) PMID:14681479
- Slc1a4: (TS23, RNA in situ) PMID:21267068
- Smim11: (TS22, RNA in situ) PMID:14681479; (TS22, RNA in situ) PMID:12466854
- Racgap1: (TS20, RNA in situ) PMID:11287179
- Lypd1: (TS23, RNA in situ) PMID:21267068
- Cd38: (TS22, RNA in situ) PMID:14681479
- Lgals3bp: (TS23, RNA in situ) PMID:21267068
- Gphr: (TS23, RNA in situ) PMID:21267068
- Scd3 (stearoyl-coenzyme A desaturase 3): (TS23, RNA in situ) PMID:21267068
- Sash3: (TS23, RNA in situ) PMID:21267068
- Exoc7: (TS23, RNA in situ) PMID:21267068
- Vrk3: (TS22, RT-PCR) PMID:12782311; (TS23, RT-PCR) PMID:12782311
- Tk1: (TS23, RNA in situ) PMID:21267068; (TS22, RNA in situ) PMID:14681479
- Btg3: (TS22, RNA in situ) PMID:12466854; (TS22, RNA in situ) PMID:14681479
- Chst15: (TS22, RNA in situ) PMID:14681479
- Gne: (TS22, RNA in situ) PMID:14681479
- Wdr43: (TS23, RNA in situ) PMID:21267068
- Kcna1: (TS22, RNA in situ) PMID:9671659
- Epha4: (TS22, RNA in situ) PMID:14681479
- Zyx: (TS23, RNA in situ) PMID:20932939
- Gm5648: (TS23, RNA in situ) PMID:21267068
- Penk: (TS22, RNA in situ) PMID:8603595; (TS22, RNA in situ) PMID:14681479; 2 more
- Pth: (TS22, RT-PCR) PMID:21203493; (TS21, RT-PCR) PMID:21203493; 1 more
- Fcho1: (TS23, RNA in situ) PMID:21267068
- H2-Aa: (TS23, RNA in situ) PMID:21267068
- Septin1: (TS23, RNA in situ) PMID:21267068
- Il7: (TS23, RT-PCR) PMID:9344502; (TS23, RT-PCR) PMID:1649220; 4 more
- Ndufa13: (TS22, RNA in situ) PMID:14681479
- Cd3e: (TS20, RNA in situ) PMID:10559499; (TS22, RNA in situ) PMID:10559499; 2 more
- Elf4: (TS22, RNA in situ) PMID:14681479; (TS23, RNA in situ) PMID:20932939
- Sipa1l2: (TS23, RNA in situ) PMID:21267068
- Cblc (Cbl proto-oncogene c): (TS23, RNA in situ) PMID:21267068
- Slc35f2 (solute carrier family 35, member F2): (TS22, RNA in situ) PMID:14681479; (TS23, RNA in situ) PMID:21267068
- Etv1: (TS23, RNA in situ) PMID:20932939; (TS21, RNA in situ) PMID:9285689
- Nr1d2: (TS22, RNA in situ) PMID:14681479
- Nxt1: (TS23, RNA in situ) PMID:21267068
- Cnot1 (CCR4-NOT transcription complex, subunit 1): (TS22, RNA in situ) PMID:14681479
- Ppp1r16b (protein phosphatase 1, regulatory subunit 16B): (TS20, RNA in situ) PMID:17683113; (TS20, RNA in situ) PMID:11500834; 2 more
- Fgfr1op2: (TS23, RNA in situ) PMID:21267068
- Tpi1 (triosephosphate isomerase 1): (TS22, RNA in situ) PMID:14681479
- Vsnl1: (TS23, immunohistochemistry) PMID:22138150
- Krt6a: (TS23, RNA in situ) PMID:21267068
- Irf8: (TS23, RNA in situ) PMID:20932939
- Nfrkb: (TS22, RNA in situ) PMID:14681479
- Slc38a1: (TS23, RNA in situ) PMID:21267068
- Pigf: (TS22, RNA in situ) PMID:14681479
- Cdkn1b (cyclin dependent kinase inhibitor 1B): (TS23, immunohistochemistry) PMID:11218061
- Akna: (TS22, RNA in situ) PMID:14681479; (TS23, RNA in situ) PMID:21267068
- Nlrp6: (TS23, RNA in situ) PMID:21267068
- Utp4 (UTP4 small subunit processome component): (TS23, RNA in situ) PMID:21267068
- Fhod1: (TS23, RNA in situ) PMID:21267068
- Sack1f (scaffolding CK1 anchoring protein F): (TS23, RNA in situ) PMID:21267068
- Pnpo: (TS22, RNA in situ) PMID:14681479
- Polr2h: (TS22, RNA in situ) PMID:14681479; (TS23, RNA in situ) PMID:21267068
- Lss: (TS22, RNA in situ) PMID:14681479; (TS22, RNA in situ) PMID:12466854; 1 more
- Map4k3 (mitogen-activated protein kinase kinase kinase kinase 3): (TS22, RNA in situ) PMID:14681479
- Fgf7: (TS22, RNA in situ) PMID:7655084
- Sla2: (TS23, RNA in situ) PMID:21267068
- Uqcrb: (TS22, RNA in situ) PMID:14681479
- Espl1: (TS22, RNA in situ) PMID:14681479
- Psmb8: (TS23, RNA in situ) PMID:21267068
- Ak3: (TS22, RNA in situ) PMID:14681479
- Aurka: (TS23, RNA in situ) PMID:21267068
- Acad8: (TS22, RNA in situ) PMID:14681479
- Wls: (TS21, immunohistochemistry) PMID:20549736; (TS22, immunohistochemistry) PMID:20549736; 2 more
- Cldn7: (TS23, immunohistochemistry) PMID:18195351; (TS20, immunohistochemistry) PMID:18195351
- Idh3g: (TS22, RNA in situ) PMID:14681479
- Gucy1a1 (guanylate cyclase 1, soluble, alpha 1): (TS22, RNA in situ) PMID:14681479
- Tenm1: (TS22, RNA in situ) PMID:14681479
- Foxo1: (TS23, RNA in situ) PMID:20932939
- Igtp: (TS22, RNA in situ) PMID:14681479
- Ndufb9: (TS22, RNA in situ) PMID:14681479
- Plxna2: (TS20, RNA in situ) PMID:18489001
- Mrpl24: (TS23, RNA in situ) PMID:21267068
- Paics: (TS22, RNA in situ) PMID:14681479
- Ndufb7: (TS22, RNA in situ) PMID:14681479
- Pigv (phosphatidylinositol glycan anchor biosynthesis, class V): (TS23, RNA in situ) PMID:21267068; (TS22, RNA in situ) PMID:14681479
- Capzb: (TS23, RNA in situ) PMID:21267068
- Emb: (TS23, RNA in situ) PMID:21267068
- Nfs1: (TS22, RNA in situ) PMID:14681479; (TS23, RNA in situ) PMID:21267068
- Mir205: (TS22, knock-in reporter) PMID:24116130
- Klhl6: (TS23, RNA in situ) PMID:21267068
- Jak2 (Janus kinase 2): (TS23, RNA in situ) PMID:21267068
- Pclaf: (TS23, RNA in situ) PMID:21267068
- Invs: (TS23, RNA in situ) PMID:21267068
- Sox2: (TS23, RNA in situ) PMID:20932939
- Efna3: (TS22, RNA in situ) PMID:14681479
- Acat2: (TS22, RNA in situ) PMID:14681479
- Kif15: (TS22, RNA in situ) PMID:14681479
- Krt19: (TS23, RNA in situ) PMID:21267068
- Slc19a1: (TS22, RNA in situ) PMID:12466854; (TS22, RNA in situ) PMID:14681479
- Smc2: (TS22, RNA in situ) PMID:14681479; (TS23, RNA in situ) PMID:21267068
- D17H6S56E-5 (DNA segment, Chr 17, human D6S56E 5): (TS23, RNA in situ) PMID:20932939
- Ube3c: (TS22, RNA in situ) PMID:14681479
- Dnm2: (TS22, RNA in situ) PMID:23092955
- Ccr8: (TS23, RNA in situ) PMID:21267068
- Scd2: (TS22, RNA in situ) PMID:14681479
- Gata1: (TS22, RNA in situ) PMID:14681479; (TS23, RNA in situ) PMID:21267068
- Nkg7: (TS23, RNA in situ) PMID:21267068
- Relb: (TS22, northern) PMID:10077625
- Ccl25: (TS23, RT-PCR) PMID:19923453; (TS21, immunohistochemistry) PMID:27060907; 2 more
- Snhg8: (TS22, RNA in situ) PMID:14681479
- Prkcq: (TS23, RNA in situ) PMID:21267068; (TS22, RNA in situ) PMID:11335134
- Cpap: (TS23, RNA in situ) PMID:21267068
- Tifa: (TS23, RNA in situ) PMID:21267068
- Traf3ip3: (TS23, RNA in situ) PMID:21267068
- Gtf3a: (TS23, RNA in situ) PMID:21267068
- Dock10: (TS23, RNA in situ) PMID:21267068
- Rnf213 (ring finger protein 213): (TS23, RNA in situ) PMID:21267068
- Dicer1: (TS22, RNA in situ) PMID:14681479
- Mpl: (TS23, RT-PCR) PMID:17634189
- Tfam: (TS23, RNA in situ) PMID:20932939; (TS23, RNA in situ) PMID:21267068
- Ssr4: (TS23, RNA in situ) PMID:21267068
- Kri1 (KRI1 homolog): (TS23, RNA in situ) PMID:21267068
- App: (TS22, RNA in situ) PMID:12466854; (TS22, RNA in situ) PMID:14681479
- Ifitm7: (TS23, RNA in situ) PMID:21267068
- Ppp4c: (TS23, RNA in situ) PMID:21267068
- Slc35c1: (TS22, RNA in situ) PMID:14681479
- Slc38a10: (TS22, RNA in situ) PMID:14681479
- Sorl1: (TS23, RNA in situ) PMID:21267068
- Creb3l1: (TS23, RNA in situ) PMID:20932939
- Arhgap11a: (TS22, RNA in situ) PMID:14681479; (TS23, RNA in situ) PMID:21267068
- Osbpl6: (TS23, RNA in situ) PMID:21267068
- Taf9: (TS23, RNA in situ) PMID:21267068
- Il16: (TS23, RNA in situ) PMID:21267068
- Otulin: (TS21, knock-in reporter) PMID:27523608
- Ttc4: (TS23, RNA in situ) PMID:21267068
- Kitl: (TS23, RNA in situ) PMID:21267068; (TS22, RNA in situ) PMID:14681479; 1 more
- Klb: (TS23, RT-PCR) PMID:28336912
- Ldha: (TS22, RNA in situ) PMID:14681479
- Gtf2e1: (TS22, RNA in situ) PMID:14681479
- Cryzl1: (TS22, RNA in situ) PMID:14681479
- Nkx1-2 (NK1 homeobox 2): (TS23, RNA in situ) PMID:20932939
- Tcaf2: (TS23, RNA in situ) PMID:21267068
- Pla2g4a: (TS23, RNA in situ) PMID:21267068; (TS22, RNA in situ) PMID:14681479
- Sdha: (TS22, RNA in situ) PMID:14681479
- Mcm8: (TS23, RNA in situ) PMID:21267068
- Nkd1: (TS23, RNA in situ) PMID:21267068
- Kcnn4: (TS23, RNA in situ) PMID:21267068; (TS22, RNA in situ) PMID:14681479
- Eva1c: (TS22, RNA in situ) PMID:12466854
- Adat1 (adenosine deaminase, tRNA-specific 1): (TS22, RNA in situ) PMID:14681479
- Echdc1: (TS23, RNA in situ) PMID:21267068
- Dlx6: (TS22, RNA in situ) PMID:14681479
- Asb4: (TS23, RT-PCR) PMID:11820791
- Agpat5: (TS23, RNA in situ) PMID:21267068; (TS22, RNA in situ) PMID:14681479
- Pla2g4e: (TS22, RNA in situ) PMID:14681479
- Castor1: (TS23, RNA in situ) PMID:21267068
- Tlx1: (TS22, RT-PCR) PMID:8559142; (TS21, RT-PCR) PMID:8559142
- Def6: (TS23, RNA in situ) PMID:21267068
- Mcm7: (TS22, RNA in situ) PMID:14681479
- Gmppb: (TS22, RNA in situ) PMID:14681479
- Degs1: (TS22, RNA in situ) PMID:14681479
- Ckmt1: (TS22, RNA in situ) PMID:14681479
- Cfap410: (TS22, RNA in situ) PMID:12466854
- Abce1: (TS23, RNA in situ) PMID:21267068
- Gmds: (TS22, RNA in situ) PMID:14681479
- Prpf40a: (TS22, RNA in situ) PMID:14681479
- Rbbp7: (TS23, RNA in situ) PMID:21267068
- Cep83: (TS23, RNA in situ) PMID:21267068
- Hey1: (TS23, RNA in situ) PMID:21267068; (TS23, RNA in situ) PMID:10403790
- Gzma: (TS20, RNA in situ) PMID:11500834; (TS20, RT-PCR) PMID:11500834; 1 more
- H2-DMa: (TS23, RNA in situ) PMID:21267068
- Krt7: (TS23, RNA in situ) PMID:21267068
- Arf3: (TS22, RNA in situ) PMID:14681479
- Tle3: (TS22, RNA in situ) PMID:14681479; (TS20, RNA in situ) PMID:8989517
- Nod1: (TS23, RNA in situ) PMID:10329646
- Chrnb4: (TS22, RT-PCR) PMID:12225896; (TS23, RT-PCR) PMID:12225896; 2 more
- Atp5pd: (TS22, RNA in situ) PMID:14681479
- Herc1: (TS23, RNA in situ) PMID:21267068
- Tgtp1: (TS22, RNA in situ) PMID:14681479
- Phc1: (TS22, RNA in situ) PMID:14681479; (TS23, RNA in situ) PMID:20932939
- Dusp5: (TS23, RNA in situ) PMID:21267068
- Sart3: (TS22, northern) PMID:10761712
- Med14: (TS23, RNA in situ) PMID:21267068; (TS22, RNA in situ) PMID:14681479
- Mdh2: (TS22, RNA in situ) PMID:14681479
- Nsd2: (TS22, RNA in situ) PMID:14681479
- Itga6: (TS20, immunohistochemistry) PMID:7621877; (TS23, RT-PCR) PMID:7621877; 4 more
- Nav2: (TS23, RNA in situ) PMID:21267068
- P2ry10 (purinergic receptor P2Y, G-protein coupled 10): (TS23, RNA in situ) PMID:21267068
- Zfp219: (TS23, RNA in situ) PMID:21267068
- Tab2: (TS22, RNA in situ) PMID:14681479
- Fth1: (TS22, RNA in situ) PMID:14681479
- Qpct: (TS23, RNA in situ) PMID:26447138
- Uqcrc2: (TS23, RNA in situ) PMID:21267068; (TS22, RNA in situ) PMID:14681479
- Melk: (TS22, RNA in situ) PMID:14681479; (TS23, RNA in situ) PMID:21267068
- Hspa2: (TS23, RNA in situ) PMID:21267068
- Sv2b: (TS22, RNA in situ) PMID:14681479; (TS23, RNA in situ) PMID:21267068
- Gfap: (TS22, RNA in situ) PMID:14681479
- Cdin1: (TS23, RNA in situ) PMID:21267068
- Nkx2-6: (TS23, RNA in situ) PMID:20932939
- Dnmt3b: (TS22, RNA in situ) PMID:14681479; (TS23, RNA in situ) PMID:21267068
- Manba: (TS22, RNA in situ) PMID:14681479
- Aurkaip1: (TS22, RNA in situ) PMID:14681479
- Ndufa5: (TS22, RNA in situ) PMID:14681479
- Ca2: (TS22, RNA in situ) PMID:14681479
- Abcf2: (TS22, RNA in situ) PMID:14681479
- Atp5if1: (TS23, RNA in situ) PMID:21267068
- Ifi47: (TS23, RNA in situ) PMID:21267068
- Enc1: (TS22, RNA in situ) PMID:14681479
- Pdgfa: (TS23, RNA in situ) PMID:21267068
- Ipo13: (TS23, RNA in situ) PMID:21267068
- Stat5a: (TS23, RNA in situ) PMID:21267068; (TS22, RNA in situ) PMID:14681479
- Odc1: (TS22, RNA in situ) PMID:14681479
- Ehhadh: (TS22, RNA in situ) PMID:14681479
- Cat: (TS22, RNA in situ) PMID:14681479
- Nop14: (TS23, RNA in situ) PMID:21267068
- Tmprss3: (TS22, RNA in situ) PMID:12466854
- Tipin: (TS23, RNA in situ) PMID:21267068; (TS22, RNA in situ) PMID:12875843
- Trmt112: (TS21, RNA in situ) PMID:22685353
- Nfkb1: (TS23, RNA in situ) PMID:21267068; (TS22, RNA in situ) PMID:14681479
- Tapbp: (TS23, RNA in situ) PMID:21267068
- Pard6g: (TS23, RNA in situ) PMID:21267068
- Setmar: (TS22, RNA in situ) PMID:14681479
- Als2: (TS23, RNA in situ) PMID:21267068
- Sgo1: (TS22, RNA in situ) PMID:14681479
- Negr1: (TS22, RNA in situ) PMID:14681479
- Dazap2: (TS23, RNA in situ) PMID:21267068
- Oma1: (TS23, RNA in situ) PMID:21267068
- Casp4: (TS23, RNA in situ) PMID:21267068
- Slc36a1: (TS23, RNA in situ) PMID:21267068
- Anxa8: (TS23, RNA in situ) PMID:21267068
- Vps26c: (TS22, RNA in situ) PMID:12466854
- Mlxipl: (TS20, RNA in situ) PMID:11230181; (TS22, RNA in situ) PMID:11230181
- Aldh2 (aldehyde dehydrogenase 2, mitochondrial): (TS22, RNA in situ) PMID:14681479
- Dis3l2: (TS23, RNA in situ) PMID:21267068
- St3gal5 (ST3 beta-galactoside alpha-2,3-sialyltransferase 5): (TS23, RNA in situ) PMID:11059835; (TS21, RNA in situ) PMID:11059835
- Hoxa2: (TS20, RNA in situ) PMID:1352886; (TS22, RNA in situ) PMID:14681479; 1 more
- Acaa1b: (TS23, RNA in situ) PMID:21267068
- Csrp1: (TS22, RNA in situ) PMID:14681479
- Pola2: (TS23, RNA in situ) PMID:21267068; (TS22, RNA in situ) PMID:14681479
- Slc16a1: (TS23, RNA in situ) PMID:21267068
- Foxg1: (TS23, RNA in situ) PMID:21267068
- Bmp2: (TS23, RT-PCR) PMID:12421925
- Pde6d: (TS22, RNA in situ) PMID:14681479
- Kyat1 (kynurenine aminotransferase 1): (TS22, RNA in situ) PMID:14681479; (TS23, RNA in situ) PMID:21267068
- Idh2: (TS22, RNA in situ) PMID:14681479
- Capn5: (TS22, RNA in situ) PMID:10559499; (TS20, RNA in situ) PMID:10559499; 2 more
- Pik3cd: (TS23, RNA in situ) PMID:21267068; (TS22, RNA in situ) PMID:14681479
- Chst2: (TS22, RNA in situ) PMID:14681479
- Map2k3: (TS22, RNA in situ) PMID:14681479
- Tst: (TS22, RNA in situ) PMID:14681479
- Ckap2 (cytoskeleton associated protein 2): (TS23, RNA in situ) PMID:21267068
- Itpr1: (TS22, RNA in situ) PMID:9986730
- Ass1: (TS22, RNA in situ) PMID:14681479
- Lef1: (TS23, RNA in situ) PMID:21267068; (TS23, RNA in situ) PMID:20932939; 2 more
- Pdxk (pyridoxal (pyridoxine, vitamin B6) kinase): (TS23, RNA in situ) PMID:21267068; (TS22, RNA in situ) PMID:14681479
- Spast: (TS22, RNA in situ) PMID:14681479
- Aldh1b1: (TS22, RNA in situ) PMID:14681479
- Prdx3: (TS23, RNA in situ) PMID:21267068; (TS22, RNA in situ) PMID:14681479
- Slc18a2: (TS22, RNA in situ) PMID:14681479
- Osmr: (TS22, RNA in situ) PMID:12049776
- Cldn2 (claudin 2): (TS23, RNA in situ) PMID:21267068
- Stil: (TS22, RNA in situ) PMID:14681479
- Txk: (TS23, northern) PMID:7542761; (TS21, northern) PMID:7542761; 2 more
- Myo10 (myosin X): (TS23, RNA in situ) PMID:21267068
- Zeb2: (TS21, RNA in situ) PMID:15006694; (TS22, RNA in situ) PMID:14681479
- Ihh (Indian hedgehog): (TS22, RT-PCR) PMID:10981962
- Cdc20: (TS23, RNA in situ) PMID:21267068
- Ngly1: (TS23, RNA in situ) PMID:21267068
- Dlst: (TS22, RNA in situ) PMID:14681479
- Cyp3a11: (TS23, RNA in situ) PMID:21267068; (TS22, RNA in situ) PMID:14681479
- Ppa1: (TS22, RNA in situ) PMID:14681479
- E2f2: (TS23, RNA in situ) PMID:9376316
- Six6: (TS23, RNA in situ) PMID:20932939
- Tnip1 (TNFAIP3 interacting protein 1): (TS23, RNA in situ) PMID:21267068
- Tcf4: (TS23, RNA in situ) PMID:21267068; (TS22, RNA in situ) PMID:14681479
- Aprt: (TS22, RNA in situ) PMID:14681479
- Golga4: (TS22, RNA in situ) PMID:14681479
- Msx2: (TS23, RNA in situ) PMID:20932939
- H2-T13: (TS23, RNA in situ) PMID:21267068
- Sgk3: (TS22, RNA in situ) PMID:14681479
- Acot2: (TS22, RNA in situ) PMID:14681479
- Fat2: (TS23, RNA in situ) PMID:21267068
- Prdx1: (TS22, RNA in situ) PMID:14681479
- Tmem176a: (TS23, RNA in situ) PMID:21267068
- Rasgrp3: (TS23, RNA in situ) PMID:21267068
- Acss2: (TS22, RNA in situ) PMID:14681479
- Slc25a3 (solute carrier family 25 (mitochondrial carrier, phosphate carrier), member 3): (TS22, RNA in situ) PMID:14681479
- Cfh: (TS23, RNA in situ) PMID:21267068
- Emd: (TS23, RNA in situ) PMID:21267068
- Col6a1 (collagen, type VI, alpha 1): (TS22, RNA in situ) PMID:14681479; (TS22, RNA in situ) PMID:12466854
- Aldh9a1: (TS22, RNA in situ) PMID:14681479
- Ctnna2: (TS23, RNA in situ) PMID:21267068; (TS22, RNA in situ) PMID:14681479
- Dsp: (TS23, RNA in situ) PMID:21267068
- Ube2e1: (TS23, RNA in situ) PMID:21267068
- Spcs1: (TS22, RNA in situ) PMID:14681479
- Il10: (TS23, RT-PCR) PMID:9344502; (TS22, RT-PCR) PMID:9344502
- Dcaf17 (DDB1 and CUL4 associated factor 17): (TS23, RNA in situ) PMID:21267068
- Gars1 (glycyl-tRNA synthetase 1): (TS22, RNA in situ) PMID:14681479
- Abcg1: (TS23, RNA in situ) PMID:21267068; (TS22, RNA in situ) PMID:14681479
- Ssrp1: (TS23, RNA in situ) PMID:20932939
- Slc6a8 (solute carrier family 6 (neurotransmitter transporter, creatine), member 8): (TS22, RNA in situ) PMID:14681479
- Gnai2 (G protein subunit alpha i2): (TS22, RNA in situ) PMID:14681479
- Ssbp1: (TS23, RNA in situ) PMID:21267068
- Stmn2: (TS23, RNA in situ) PMID:21267068
- Akirin1: (TS23, RNA in situ) PMID:21267068
- G3bp1: (TS22, RNA in situ) PMID:14681479
- Iars1: (TS22, RNA in situ) PMID:14681479; (TS23, RNA in situ) PMID:21267068
- Acp5: (TS22, RNA in situ) PMID:14681479
- Ccnl2: (TS22, RNA in situ) PMID:14681479
- Nrp2: (TS22, RNA in situ) PMID:18489001; (TS21, RNA in situ) PMID:18489001
- Plgrkt (plasminogen receptor, C-terminal lysine transmembrane protein): (TS23, RNA in situ) PMID:21267068
- Kat2a: (TS23, RNA in situ) PMID:21267068
- Acadsb: (TS22, RNA in situ) PMID:14681479
- Prkd1: (TS22, RNA in situ) PMID:16377259
- Serpinb6a: (TS23, RT-PCR) PMID:7608171
- Cdk1: (TS22, RNA in situ) PMID:14681479
- Os9: (TS22, RNA in situ) PMID:14681479
- Lamp5: (TS23, RNA in situ) PMID:21267068
- Cox6b1: (TS22, RNA in situ) PMID:14681479
- Slc35b4: (TS22, RNA in situ) PMID:14681479; (TS23, RNA in situ) PMID:21267068
- Zfp750: (TS23, RNA in situ) PMID:21267068
- Dmrt2 (doublesex and mab-3 related transcription factor 2): (TS23, RNA in situ) PMID:21267068
- Slco1a1: (TS23, RNA in situ) PMID:21267068
- Tbc1d8: (TS23, RNA in situ) PMID:21267068
- Fgfbp1 (fibroblast growth factor binding protein 1): (TS23, RNA in situ) PMID:21267068
- Ska2: (TS23, RNA in situ) PMID:21267068
- Nr2f2: (TS23, RNA in situ) PMID:20932939; (TS22, RNA in situ) PMID:18701084; 1 more
- Fnbp1: (TS23, RNA in situ) PMID:21267068
- Icam1: (TS23, RNA in situ) PMID:21267068
- Akr1b1: (TS22, RNA in situ) PMID:14681479
- Cyc1: (TS22, RNA in situ) PMID:14681479
- Ly6e: (TS23, RNA in situ) PMID:21267068
- Isl1: (TS23, RNA in situ) PMID:20932939; (TS21, knock-in reporter) PMID:23906961; 2 more
- Chmp2a: (TS23, RNA in situ) PMID:21267068
- Gsta4: (TS23, RNA in situ) PMID:21267068; (TS22, RNA in situ) PMID:14681479
- Cd81: (TS22, RNA in situ) PMID:14681479
- Comt: (TS23, RNA in situ) PMID:21267068; (TS22, RNA in situ) PMID:14681479
- Pbk: (TS23, RNA in situ) PMID:21267068; (TS22, RNA in situ) PMID:14681479
- Pold1: (TS22, RNA in situ) PMID:14681479
- Map2k4 (mitogen-activated protein kinase kinase 4): (TS22, RNA in situ) PMID:14681479; (TS23, RNA in situ) PMID:10095085; 1 more
- Arhgap8: (TS23, RNA in situ) PMID:21267068
- Fgf14: (TS22, RNA in situ) PMID:17953485; (TS22, RNA in situ) PMID:16123981; 3 more
- Nmnat3: (TS22, RNA in situ) PMID:14681479
- Ptgs2: (TS23, immunohistochemistry) PMID:10330429; (TS23, RT-PCR) PMID:10330429
- Chchd3 (coiled-coil-helix-coiled-coil-helix domain containing 3): (TS23, RNA in situ) PMID:21267068
- Ppp3ca: (TS23, RNA in situ) PMID:21267068
- Pcdh17: (TS22, RNA in situ) PMID:14681479
- Psrc1: (TS23, RNA in situ) PMID:21267068
- Plekhg3: (TS23, RNA in situ) PMID:21267068
- Skil: (TS22, RT-PCR) PMID:12861029; (TS21, RT-PCR) PMID:12861029
- Cox6c: (TS22, RNA in situ) PMID:14681479
- Tmprss15: (TS22, RNA in situ) PMID:12466854
- Kif2c: (TS23, RNA in situ) PMID:21267068
- Anp32a: (TS22, RNA in situ) PMID:14681479
- Hmgn1 (high mobility group nucleosomal binding domain 1): (TS22, RNA in situ) PMID:12466854; (TS22, RNA in situ) PMID:14681479
- Impa2: (TS22, RNA in situ) PMID:14681479
- Cmtm8: (TS23, RNA in situ) PMID:21267068
- Pgap4: (TS23, RNA in situ) PMID:21267068
- Pcyt2: (TS22, RNA in situ) PMID:14681479
- Tceal9: (TS21, RNA in situ) PMID:33100228
- St3gal4: (TS22, RNA in situ) PMID:14681479
- Plcb4: (TS22, RNA in situ) PMID:14681479
- Mfsd12: (TS20, RT-PCR) PMID:11500834; (TS20, RNA in situ) PMID:11500834; 1 more
- Reps1: (TS23, RNA in situ) PMID:21267068
- Tmem176b: (TS22, RNA in situ) PMID:14681479
- Idh3b: (TS22, RNA in situ) PMID:14681479
- Il1b: (TS22, RT-PCR) PMID:1649220; (TS23, RT-PCR) PMID:1649220
- Psmb10: (TS23, RNA in situ) PMID:21267068
- Tgfbi: (TS20, RNA in situ) PMID:10913330
- Ldhc: (TS22, RNA in situ) PMID:14681479
- Snrpg: (TS23, RNA in situ) PMID:21267068
- Ikzf4: (TS23, RNA in situ) PMID:20932939
- Elf2: (TS22, RNA in situ) PMID:14681479; (TS23, RNA in situ) PMID:20932939
- Kif4: (TS22, RNA in situ) PMID:14681479
- Stat4: (TS23, RNA in situ) PMID:21267068
- Mmp15: (TS22, RNA in situ) PMID:14681479
- Fgfr1: (TS23, RT-PCR) PMID:28336912
- Fastkd5: (TS23, RNA in situ) PMID:21267068
- Nog: (TS23, RT-PCR) PMID:12421925
- Spi1: (TS23, RNA in situ) PMID:20932939; (TS22, RNA in situ) PMID:14681479
- H2-Ob: (TS22, RNA in situ) PMID:8774363; (TS23, RNA in situ) PMID:8774363
- Aldh4a1: (TS22, RNA in situ) PMID:14681479
- Pdhb: (TS22, RNA in situ) PMID:14681479
- Mir291b: (TS23, RNA in situ) PMID:21267068
- Etfa: (TS22, RNA in situ) PMID:14681479; (TS23, RNA in situ) PMID:21267068
- Foxo3: (TS23, RNA in situ) PMID:21267068; (TS22, RNA in situ) PMID:14681479
- Ets2: (TS22, RNA in situ) PMID:12466854; (TS22, northern) PMID:7689222; 2 more
- Gapdh: (TS22, RNA in situ) PMID:14681479
- Chrna5: (TS20, RT-PCR) PMID:12225896; (TS21, RT-PCR) PMID:12225896; 2 more
- Sox4: (TS22, RNA in situ) PMID:14681479
- Wt1: (TS22, RNA in situ) PMID:14681479
- Nr2f6: (TS22, RNA in situ) PMID:14681479; (TS22, RNA in situ) PMID:18701084
- Gzmb: (TS23, RNA in situ) PMID:21267068
- Mdh1: (TS22, RNA in situ) PMID:14681479
- Got2: (TS22, RNA in situ) PMID:14681479
- Por: (TS22, RNA in situ) PMID:14681479; (TS23, RNA in situ) PMID:21267068
- Nudt5: (TS22, RNA in situ) PMID:14681479
- Amd2: (TS22, RNA in situ) PMID:14681479; (TS23, RNA in situ) PMID:21267068
- Uqcrq: (TS22, RNA in situ) PMID:14681479
- Msx1: (TS23, RNA in situ) PMID:20932939
- Dpf2: (TS22, RNA in situ) PMID:14681479
- Csnk2a1: (TS23, RNA in situ) PMID:8184654; (TS23, RNA in situ) PMID:21267068; 2 more
- Jarid2: (TS22, knock-in reporter) PMID:9376320; (TS21, knock-in reporter) PMID:9376320; 1 more
- Dnmt1: (TS22, RNA in situ) PMID:14681479
- Sars2: (TS22, RNA in situ) PMID:14681479
- Fbln7: (TS23, RNA in situ) PMID:21267068
- Csnk1d: (TS23, RNA in situ) PMID:21267068
- Cldn8: (TS22, RNA in situ) PMID:14681479; (TS22, RNA in situ) PMID:12466854
- Lhx6: (TS23, RNA in situ) PMID:20932939
- Cdk2: (TS22, RNA in situ) PMID:14681479
- Ddx3x (DEAD box helicase 3, X-linked): (TS22, RNA in situ) PMID:14681479
- Trib2: (TS22, knock-in reporter) PMID:18593568
- Ckap2l: (TS23, RNA in situ) PMID:21267068
- Fbn2: (TS21, RNA in situ) PMID:7744963
- Irs2: (TS23, RNA in situ) PMID:21267068
- Cd27: (TS23, RNA in situ) PMID:21267068
- Atp5po (ATP synthase peripheral stalk subunit OSCP): (TS22, RNA in situ) PMID:12466854
- Farsa: (TS22, RNA in situ) PMID:14681479
- Mtpn: (TS22, RNA in situ) PMID:14681479
- Arhgap5 (Rho GTPase activating protein 5): (TS22, RNA in situ) PMID:17953485; (TS22, RNA in situ) PMID:14681479
- Lhx4: (TS22, RNA in situ) PMID:14681479
- Aldh1l1 (aldehyde dehydrogenase 1 family, member L1): (TS22, RNA in situ) PMID:14681479
- Polr2b: (TS22, RNA in situ) PMID:14681479; (TS23, RNA in situ) PMID:21267068
- Fzd1: (TS20, RNA in situ) PMID:11500834; (TS20, RT-PCR) PMID:11500834
- Smpd2: (TS22, RNA in situ) PMID:14681479
- Irf1: (TS23, RNA in situ) PMID:21267068
- Chaf1b: (TS23, RNA in situ) PMID:21267068; (TS22, RNA in situ) PMID:14681479; 1 more
- Trp53: (TS22, RNA in situ) PMID:1821855; (TS22, RNA in situ) PMID:9651526; 2 more
- Vav1: (TS23, RNA in situ) PMID:21267068
- Itga3: (TS22, RNA in situ) PMID:14681479
- Trappc3 (trafficking protein particle complex 3): (TS23, RNA in situ) PMID:21267068
- Slc1a5: (TS22, RNA in situ) PMID:14681479; (TS23, RNA in situ) PMID:21267068
- Cars1: (TS22, RNA in situ) PMID:14681479
- Cfap298: (TS22, RNA in situ) PMID:12466854
- Itpk1: (TS22, RNA in situ) PMID:14681479
- Impa1: (TS22, RNA in situ) PMID:14681479
- Il17ra: (TS23, RNA in situ) PMID:21267068
- Cse1l: (TS23, RNA in situ) PMID:21267068
- Dennd2c: (TS23, RNA in situ) PMID:21267068
- Pdk1: (TS22, RNA in situ) PMID:14681479; (TS23, RNA in situ) PMID:21267068
- Gtf2h2 (general transcription factor II H, polypeptide 2): (TS23, RNA in situ) PMID:21267068
- Stat5b: (TS23, RNA in situ) PMID:21267068
- Eif3l: (TS23, RNA in situ) PMID:21267068
- Ncor2: (TS23, western) PMID:11030619; (TS22, western) PMID:11030619; 1 more
- Qars1: (TS22, RNA in situ) PMID:14681479
- Dld: (TS22, RNA in situ) PMID:14681479
- Skint1: (TS23, RT-PCR) PMID:18408721
- Pbx3: (TS23, RNA in situ) PMID:20932939
- Csgalnact1: (TS22, RNA in situ) PMID:14681479
- Cdc45: (TS22, RNA in situ) PMID:10051334
- Fzd3: (TS23, RNA in situ) PMID:21267068; (TS22, RNA in situ) PMID:14681479
- Ncoa6: (TS22, RNA in situ) PMID:14681479; (TS23, RNA in situ) PMID:10681503
- Bcl2l14: (TS23, RNA in situ) PMID:21267068
- Trim25: (TS23, RNA in situ) PMID:21267068; (TS22, RNA in situ) PMID:14681479
- Gata3: (TS22, RNA in situ) PMID:7956841; (TS22, RNA in situ) PMID:14681479; 1 more
- Atp5mc3: (TS22, RNA in situ) PMID:14681479
- Acsl5: (TS22, RNA in situ) PMID:14681479; (TS23, RNA in situ) PMID:21267068
- Rigi: (TS23, RNA in situ) PMID:21267068
- Gbp10: (TS23, RNA in situ) PMID:21267068
- Nos2: (TS23, RNase protection) PMID:9144482
- Dars1: (TS22, RNA in situ) PMID:14681479
- Pik3cg (phosphatidylinositol-4,5-bisphosphate 3-kinase catalytic subunit gamma): (TS22, RNA in situ) PMID:14681479
- Bcl9: (TS23, RNA in situ) PMID:21267068
- Rida: (TS23, RNA in situ) PMID:21267068
- Clu: (TS22, RNA in situ) PMID:14681479
- Dtx3l: (TS20, RNA in situ) PMID:18069692; (TS22, RNA in situ) PMID:18069692
- Dbr1: (TS23, RNA in situ) PMID:21267068
- Akr1a1: (TS22, RNA in situ) PMID:14681479
- Cdk5rap1: (TS23, RNA in situ) PMID:21267068
- Immt: (TS23, RNA in situ) PMID:21267068
- Plcg1: (TS22, RNA in situ) PMID:14681479; (TS23, RNA in situ) PMID:21267068
- Siah1b: (TS22, RNA in situ) PMID:14681479
- Slc27a3: (TS22, RNA in situ) PMID:14681479
- Adcy1: (TS22, RNA in situ) PMID:14681479
- Krt13: (TS23, RNA in situ) PMID:21267068
- Map3k2 (mitogen-activated protein kinase kinase kinase 2): (TS22, RNA in situ) PMID:14681479
- Hoxc8: (TS23, RNA in situ) PMID:20932939
- Alpl: (TS22, RT-PCR) PMID:18997814
- Chrnb2: (TS23, RT-PCR) PMID:12225896; (TS22, RT-PCR) PMID:12225896; 2 more
- Nherf1: (TS23, RNA in situ) PMID:21267068
- Gfm2: (TS23, RNA in situ) PMID:21267068
- Hoxd4: (TS20, RNA in situ) PMID:2576400
- Lancl2: (TS23, RNA in situ) PMID:21267068
- Ccdc28b: (TS23, RNA in situ) PMID:21267068
- Adar: (TS22, RNA in situ) PMID:14681479
- Slc13a1: (TS22, RNA in situ) PMID:14681479
- Aco1: (TS22, RNA in situ) PMID:14681479
- Ifi211: (TS23, RNA in situ) PMID:21267068; (TS22, RNA in situ) PMID:14681479
- Ripk4 (receptor-interacting serine-threonine kinase 4): (TS23, RNA in situ) PMID:21267068; (TS22, RNA in situ) PMID:12466854
- Smyd5: (TS23, RNA in situ) PMID:21267068
- Cd53: (TS23, RNA in situ) PMID:21267068
- Fubp3: (TS22, RNA in situ) PMID:14681479
- Esco2: (TS22, RNA in situ) PMID:14681479
- Mbp: (TS23, RNA in situ) PMID:9736652
- Ctps2: (TS22, RNA in situ) PMID:14681479
- Abracl: (TS22, RNA in situ) PMID:14681479
- Rars1: (TS22, RNA in situ) PMID:14681479
- Spint2 (serine protease inhibitor, Kunitz type 2): (TS23, RNA in situ) PMID:21267068
- Smad1 (SMAD family member 1): (TS23, RT-PCR) PMID:12421925
- Oat: (TS22, RNA in situ) PMID:14681479
- Pla2g12a (phospholipase A2, group XIIA): (TS22, RNA in situ) PMID:14681479
- Rag1: (TS23, RT-PCR) PMID:9619371; (TS23, RT-PCR) PMID:12001065
- Gabrb1 (gamma-aminobutyric acid type A receptor subunit beta 1): (TS22, RNA in situ) PMID:14681479; (TS22, RNA in situ) PMID:17953485
- Lmx1b: (TS23, RNA in situ) PMID:20932939
- Atf5: (TS22, RNA in situ) PMID:14681479
- Vill: (TS23, RNA in situ) PMID:21267068
- Pgk1: (TS22, RNA in situ) PMID:14681479; (TS23, RNA in situ) PMID:21267068
- Aqp11: (TS23, RNA in situ) PMID:21267068
- Sod2: (TS21, RNA in situ) PMID:21710439; (TS22, immunohistochemistry) PMID:21710439; 5 more
- Il4ra: (TS22, RT-PCR) PMID:9344502; (TS23, RNA in situ) PMID:21267068; 1 more
- Pgam1: (TS22, RNA in situ) PMID:17626619; (TS22, RNA in situ) PMID:14681479
- Impdh2: (TS22, RNA in situ) PMID:14681479
- Rad54l: (TS23, RNA in situ) PMID:21267068
- Chst11: (TS22, RNA in situ) PMID:14681479
- Spcs2: (TS22, RNA in situ) PMID:14681479
- Suclg2: (TS23, RNA in situ) PMID:21267068; (TS22, RNA in situ) PMID:14681479
- Ncf2: (TS23, RNA in situ) PMID:21267068
- Arhgef25: (TS23, RNA in situ) PMID:21267068
- Gnpat: (TS22, RNA in situ) PMID:14681479
- Abcb8: (TS22, RNA in situ) PMID:14681479
- Tap2 (transporter 2, ATP-binding cassette, sub-family B (MDR/TAP)): (TS22, RNA in situ) PMID:14681479; (TS23, RNA in situ) PMID:21267068
- Akr1c13: (TS23, RNA in situ) PMID:21267068
- Smad9: (TS23, RT-PCR) PMID:12421925
- Cnih1: (TS22, RNA in situ) PMID:14681479
- Gmps: (TS22, RNA in situ) PMID:14681479
- Mindy2: (TS23, RNA in situ) PMID:21267068
- Tespa1: (TS23, RNA in situ) PMID:21267068
- Smndc1: (TS23, RNA in situ) PMID:21267068
- Plekha7: (TS23, RNA in situ) PMID:21267068
- Atp1b3: (TS22, RNA in situ) PMID:14681479
- Chrna3: (TS23, RT-PCR) PMID:12225896; (TS21, RT-PCR) PMID:12225896; 2 more
- Dlx5: (TS22, RNA in situ) PMID:14681479
- H2bc4: (TS22, RNA in situ) PMID:14681479
- Mthfd1l: (TS22, RNA in situ) PMID:14681479; (TS23, RNA in situ) PMID:21267068
- Parp14: (TS22, RNA in situ) PMID:18069692
- Ccl22 (C-C motif chemokine ligand 22): (TS23, RT-PCR) PMID:19923453; (TS21, RT-PCR) PMID:19923453
- Aimp2: (TS23, RNA in situ) PMID:21267068
- Ess2: (TS22, RNA in situ) PMID:9499415; (TS20, RNA in situ) PMID:9499415

Identifier: EMAPA:17523
Parent terms: is a foregut gland primordium; part of hemolymphoid system
